Organism: Macaca mulatta
Source: Gene Ontology annotations
Aspect: biological process
Evidence codes: IBA biological aspect of ancestor

Genes annotated directly (1):
- DNASE1L3 (deoxyribonuclease 1L3): involved in, IBA

GO term: programmed cell death involved in cell development
The activation of endogenous cellular processes that result in the death of a cell as part of its development.
Identifier: GO:0010623
Parent terms: is a programmed cell death; is a cellular developmental process; part of cell development
